PEX12 (Saccharomyces cerevisiae): relations recorded in curated interaction databases

PEX12 interacts with CCR4 (BioGRID) [PMID 29158339]; CHC1 (IntAct) [PMID 11805837]; FAS1 (IntAct) [PMID 11805837]; NAB2 (BioGRID) [PMID 19840948]; PEX1 (BioGRID) [PMID 26842748]; PEX10 (IntAct/BioGRID) [PMID 11370741, 12667447, 12876220, 20655618, 22471590]; PEX13 (IntAct/BioGRID) [PMID 11370741, 12667447, 12876220, 20655618, 22500805]; PEX14 (IntAct/BioGRID) [PMID 11370741, 12667447, 22375831, 27823812]; PEX19 (BioGRID) [PMID 12876220, 19451657]; PEX2 (IntAct/BioGRID) [PMID 12667447, 19687296, 22471590, 22500805]; PEX5 (IntAct/BioGRID) [PMID 11370741, 12667447, 15456864, 16849337, 25162638]; PEX6 (BioGRID) [PMID 26842748].
PEX12 is in a complex with PEX10 (IntAct) [PMID 14681455, 20079383]; PEX2 (IntAct) [PMID 14681455, 20079383].